Organism: Bos taurus
Source: Gene Ontology annotations
Aspect: biological process
Evidence codes: IEA electronic annotation

Genes annotated directly (1):
- WNT4 (Wnt family member 4): involved in, IEA

GO term: negative regulation of androgen biosynthetic process
Any process that stops, prevents, or reduces the frequency, rate or extent of androgen biosynthetic process.
Identifier: GO:2000180
Synonyms: negative regulation of androgen anabolism; negative regulation of androgen biosynthesis; negative regulation of androgen formation; negative regulation of androgen synthesis
Parent terms: is a negative regulation of steroid biosynthetic process; is a negative regulation of hormone biosynthetic process
Regulates: negatively regulates androgen biosynthetic process
